# selective autophagy

Organism: Homo sapiens
Source: Harmonizome dataset GO Biological Process Annotations 2023
Set type: biological process
Association: gene-biological process associations from curated gene annotations
Measurement: association by literature curation

Genes (59):
- ACBD5 (acyl-CoA binding domain containing 5)
- AMBRA1 (autophagy and beclin 1 regulator 1)
- ARFIP2 (ARF interacting protein 2)
- ATG13 (autophagy related 13)
- ATG14 (autophagy related 14)
- ATG2A (autophagy related 2A)
- ATG2B (autophagy related 2B)
- ATG4B (autophagy related 4B cysteine peptidase)
- ATG4D (autophagy related 4D cysteine peptidase)
- ATG5 (autophagy related 5)
- ATM (ATM serine/threonine kinase)
- AUP1 (AUP1 lipid droplet regulating VLDL assembly factor)
- BECN1 (beclin 1)
- CALCOCO2 (calcium binding and coiled-coil domain 2)
- CALR (calreticulin)
- DDRGK1 (DDRGK domain containing 1)
- IRGM (immunity related GTPase M)
- KLHL3 (kelch like family member 3)
- LGALS8 (galectin 8)
- LRBA (LPS responsive beige-like anchor protein)
- MAP1LC3B (microtubule associated protein 1 light chain 3 beta)
- MAP1LC3C (microtubule associated protein 1 light chain 3 gamma)
- OGT (O-linked N-acetylglucosamine (GlcNAc) transferase)
- PEX2 (peroxisomal biogenesis factor 2)
- PEX5 (peroxisomal biogenesis factor 5)
- PHB2 (prohibitin 2)
- PIK3C3 (phosphatidylinositol 3-kinase catalytic subunit type 3)
- PINK1 (PTEN induced kinase 1)
- PJVK (pejvakin)
- PRKN (parkin RBR E3 ubiquitin protein ligase)
- RAB7A (RAB7A, member RAS oncogene family)
- RB1CC1 (RB1 inducible coiled-coil 1)
- RETREG1 (reticulophagy regulator 1)
- RETREG3 (reticulophagy regulator family member 3)
- RIMOC1 (RAB7A interacting MON1-CCZ1 complex subunit 1)
- RNF213 (ring finger protein 213)
- SNX18 (sorting nexin 18)
- SNX33 (sorting nexin 33)
- SNX7 (sorting nexin 7)
- SPATA33 (spermatogenesis associated 33)
- SQSTM1 (sequestosome 1)
- STBD1 (starch binding domain 1)
- STING1 (stimulator of interferon response cGAMP interactor 1)
- STK3 (serine/threonine kinase 3)
- TAFAZZIN (tafazzin, phospholipid-lysophospholipid transacylase)
- TEX264 (testis expressed 264, ER-phagy receptor)
- TGFB1 (transforming growth factor beta 1)
- UBA5 (ubiquitin like modifier activating enzyme 5)
- UBQLN1 (ubiquilin 1)
- UFC1 (ubiquitin-fold modifier conjugating enzyme 1)
- UFL1 (UFM1 specific ligase 1)
- UFM1 (ubiquitin fold modifier 1)
- ULK1 (unc-51 like autophagy activating kinase 1)
- ULK2 (unc-51 like autophagy activating kinase 2)
- ULK3 (unc-51 like kinase 3)
- USP30 (ubiquitin specific peptidase 30)
- VHL (von Hippel-Lindau tumor suppressor)
- WDFY3 (WD repeat and FYVE domain containing 3)
- WDR81 (WD repeat domain 81)

Link: http://amigo.geneontology.org/amigo/term/GO_0061912
